PAZ domain
Homo sapiens, Enrichr library InterPro Domains 2019

Set type: genes whose proteins contain a domain or belong to a family
Resource: https://www.ebi.ac.uk/interpro/

Genes (9):
- PIWIL4 (piwi like RNA-mediated gene silencing 4)
- AGO2 (argonaute RISC catalytic component 2)
- PIWIL2 (piwi like RNA-mediated gene silencing 2)
- AGO4 (argonaute RISC component 4)
- PIWIL3 (piwi like RNA-mediated gene silencing 3)
- AGO1 (argonaute RISC component 1)
- DICER1 (dicer 1, ribonuclease III)
- PIWIL1 (piwi like RNA-mediated gene silencing 1)
- AGO3 (argonaute RISC catalytic component 3)
